NIP7 HepG2
Homo sapiens, ENCODE eCLIP, as collected in the RBP Gene Set Collection v1.0

Content: genes whose RNA carries reproducible eCLIP peaks of the protein in the named cell line

Bound RNAs (199):
A2M, ABCA13, ACADM, AGRN, AGT, AHSG, AMBP, AP1G1, APOE, APOH, ATG16L1, ATP1A1, ATP5F1B, ATP6V1G2-DDX39B, C2, CCAR1, CCN2, CEP295, CHD8, CLU, CST3, CWF19L1, DDX39B, EEF2, EIF1AX,
EIF4A1, EIF4A2, EIF4G2, ENO1, ERBB2, FLNB, FN1, GAS5, GPC3, GRAPL-AS1, GRN, GSN, HSPA8, HSPA9, IGFBP1, IPO7, KPNA4, LGALS3BP, LRP1, LRP5, MATR3, MIR3609, MIR6728, NCAPD2, NDRG1,
NOP56, NOP58, NUCLEOLIN, OVOL2, P4HB, PLOD1, PPAN, PPAN-P2RY11, PRPF39, PSAP, PTPRF, PUM1, PWAR5, RABGGTB, RBMX, RC3H2, RPL13A, RPL17, RPL17-C18orf32, RPL21, RPL23A, RPL3, RPL37, RPL4, RPL7A,
RPS11, RPS12, RPS13, RPS20, RPS3, RPS8, SCARNA10, SCARNA5, SCARNA6, SCARNA7, SCARNA9, SEC31A, SENP3-EIF4A1, SERPINA1, SERPINA3, SERPINA5, SERPINF1, SF3B3, SLC25A3, SNHG1, SNHG14, SNHG16, SNHG19, SNHG26, SNHG29,
SNHG32, SNHG4, SNHG5, SNORA23, SNORA53, SNORA74A, SNORD10, SNORD101, SNORD102, SNORD105B, SNORD107, SNORD11, SNORD111, SNORD116-20, SNORD116-24, SNORD116-25, SNORD116-26, SNORD116-27, SNORD117, SNORD118, SNORD11B, SNORD12, SNORD121A, SNORD121B, SNORD127,
SNORD12B, SNORD12C, SNORD13, SNORD14A, SNORD14B, SNORD14D, SNORD15A, SNORD15B, SNORD16, SNORD17, SNORD18B, SNORD1A, SNORD1B, SNORD1C, SNORD2, SNORD20, SNORD24, SNORD28, SNORD32A, SNORD34, SNORD35B, SNORD36C, SNORD37, SNORD3B-1, SNORD3D,
SNORD42A, SNORD42B, SNORD45A, SNORD45B, SNORD45C, SNORD46, SNORD48, SNORD49A, SNORD49B, SNORD4B, SNORD5, SNORD52, SNORD54, SNORD57, SNORD58B, SNORD58C, SNORD59A, SNORD60, SNORD61, SNORD63, SNORD64, SNORD65, SNORD70, SNORD70B, SNORD71,
SNORD72, SNORD8, SNORD82, SNORD83A, SNORD9, SNORD90, SNORD91A, SNORD91B, SNORD92, SNORD93, SNORD97, SNORD98, SNRPB, SNX5, TAF1D, TF, THAP9-AS1, TMEM107, TNPO2, TRRAP, TSR1, UBAP2, WDR43, ZFAS1
